Disease: Encephalomalacia
Species: Homo sapiens
Database: DisGeNET, all sources
UMLS: C0014068
Class: Disease or Syndrome

Score 0.1 to 0.3 (5):
- COL3A1 (collagen type III alpha 1 chain)
- DNMT3A (DNA methyltransferase 3 alpha)
- ENG (endoglin)
- TGFBR3 (transforming growth factor beta receptor 3)
- ANGPTL6 (angiopoietin like 6)

Score below 0.1, mostly text-mined (3):
MTHFR, SUOX, CEBPZ
